hsa-miR-4666-3p
Homo sapiens, Harmonizome dataset TargetScan Predicted Nonconserved microRNA Targets

Link: http://www.targetscan.org/cgi-bin/targetscan/vert_70/targetscan.cgi?mirg=hsa-miR-4666-3p
Set type: microRNA
Association: target gene-microRNA associations predicted using nonconserved miRNA seed sequences
Measurement: association by computational motif search

Genes (533):
TRPC3, RAB11FIP2, CEP57, CEP44, MOB4, CHM, IRX3, HSPE1-MOB4, ULBP1, ADH4, ALKBH8, E2F5, APLF, FOXR2, LRP2, FBXO4, NAA16, WBP4, KBTBD2, KLRC1, DDX59, COG6, NEK7, VPS13B, SLC25A53,
GPR37, KDM7A, HSF2, VAPA, SLC71A1, TAF13, GRAMD4, SAMD9, ZNF136, GP1BA, GDPD1, PABPC1L2B, SLC35A3, ZNF273, TMEM161B, CIMAP3, TRA2B, GUF1, DZIP1L, A1CF, IL37, KLF2, PRKG2, MAMDC2, WDR72,
VEGFC, FAM110C, KCNJ15, MRPL44, CAPZA2, ART3, FGD6, DNAAF10, NR3C1, ASXL1, SLAMF1, CBLN4, ANXA11, DCK, CCP110, NLGN1, KL, SLC16A14, MGAT4A, AASDHPPT, TMEM87A, SLC6A14, CNIH1, CD38, GPC6,
ACAD8, RNF139, PTPDC1, GALNT7, SUMO1, IL6, PDHX, GABPB2, ULK1, KIDINS220, ANKRD6, PIK3R4, CFAP43, ESF1, ACSL3, KRTAP4-8, WDR3, NPY, ASNSD1, ADRB2, ZNF615, PLAG1, CEP20, EPGN, KRTAP4-11,
ATF2, ZNF92, TAF1B, ZNF260, ILRUN, STRIP2, WASHC2C, YIPF4, EDIL3, RUBCNL, TMTC3, HNRNPA1L2, ADIPOQ, USP43, NRBF2, DET1, GTF2E1, FIGNL1, RNF115, CALCB, LUZP6, MRPL4, LRP11, TFRC, PCDHB15,
ELK3, SNHG28, ANKRD1, SEPTIN14, PURA, MGAT2, DSN1, ST20, CRIPTO, DONSON, PPID, TRAK1, CHSY3, DARS1, CTXN3, TWSG1, LRRC7, ARL13B, KIF3A, KRR1, RNFT1, ZFP1, SYTL2, MTRR, C11orf71,
IL23A, IFNW1, RMDN1, AGR2, TOP1, STX7, MRO, CENPU, DCLRE1B, SLC12A8, FAN1, NAALAD2, ILF3, HMCES, ZNF571, ERCC6L, CEPT1, PLXNC1, LIPG, PNPT1, ROCK1, ZNF519, CCSAP, RBPJ, CCDC112,
TARP, ODAM, MYF5, PI15, ATP6V0A4, TFPI, PCDHB11, BCL2A1, CLIP1, RPTN, FSTL5, APCS, GADD45A, GPR158, BCKDHB, NPY5R, PLPP6, ERAP1, MCUR1, SLC26A7, PALLD, FREM2, DCN, RGCC, ZPBP2,
FOXF1, GTF3C3, TMEM17, CDK1, RPAP2, SF3A1, UTRN, ZDHHC15, SMPDL3A, CRYZ, CD24, GCA, TMPRSS15, VPS13A, CEP70, IGF2R, TARBP1, SBDS, ZMYM5, C10orf88, PLN, PARPBP, MMP7, EXOSC8, NGDN,
ASB11, CSTA, CERKL, PREPL, DISC1, TMTC4, PSMG2, DLC1, KIAA0825, FBXO36, MTHFD2, SPICE1, BLTP1, DRD1, TRPC4, HOXA9, AP1S3, PDLIM5, AK9, TCF3, TSPAN19, LIFR, MORC4, GPRC5A, ANGPTL5,
SDE2, BRDT, ASB5, PUS7, RPE65, HECTD2, GLRX3, SLC34A2, MFN1, ANKRD36B, EIF2B3, KAT6B, PTPN22, CLK4, GNAT1, HEMGN, ZNF81, FBXO5, LRP12, LRRFIP2, UFL1, MTPN, SAYSD1, SVIP, PAQR3,
ZBED8L, RUMY4, SERPINB8, FAM217B, PIRT, PIGA, PNPLA4, STAU2, TRAPPC11, ENTHD1, TMEM43, EGLN1, DPH6, RUMY2, CDH13, IFI44L, LEPR, HDAC9, ASTN1, ALG13, CAPN7, FRG2C, RAB28, FGF2, AKAP1,
CHODL, ACER2, ECT2, NSL1, DOP1A, PSMA3, CALM1, TMOD3, CD1E, SMARCE1, PTPRC, BTLA, HOXA2, TM6SF1, GIMAP7, SNX16, SLC10A7, HCN3, MPHOSPH8, CHML, SAMD12, NEDD9, ZNF568, CCR4, LDLRAD4,
FYB1, CYP1B1, MSANTD2, AGA, CCNL2, COX15, TMPO, BBIP1, C17orf75, ZNF91, WNT2, WIPI1, RNF11, MAP3K15, E2F7, CCL4L1, NRG4, GULP1, NEK2, NEBL, CD59, KCNH8, CCL4L2, TIMM21, WDPCP,
SLC35D3, SYNCRIP, WDFY4, EIF4A2, NAF1, SMARCA2, LSM6, MCTP2, CXADR, CCDC141, MARCHF8, CCL7, SLC25A40, NDUFAB1, TGDS, TMEM14A, ATP4B, SPATA18, KDM4C, ZNF606, SLC38A2, FMO4, MTARC1, ITPR1, SPCS3,
MYO5A, AK5, UTY, SCN4B, FYTTD1, ZCCHC13, SYT10, WIPI2, CARTPT, PHF20L1, EYS, SMURF2, QKI, NAALADL2, PPEF2, TES, MAP3K20, RFC3, MTFR1, CDC40, CCDC73, LARP1B, SNAI2, RBM33, CENPK,
MPP4, FNDC3A, CMTM8, MFAP3, CLCN3, METTL15, RBAK, XRCC4, MAGEH1, SSPN, GMFB, ANKRD49, VPS29, ANXA5, SPATA22, WDR7, SYN3, CNOT8, PPP6R3, GPBP1L1, ATMIN, SNX14, STK26, IL7, CARD9,
RNF213, GOLGA5, ARMCX3, TCP11L2, ZNF461, COL11A2, SON, PON3, ATP9B, STK38L, TRPM7, SIKE1, HDAC8, UBA5, PRPSAP2, RIMOC1, WEE2, RAB3IP, CIP2A, FNIP1, EBF1, CCDC82, RIOK2, RAPGEF4, DCAF6,
COCH, VPS37A, THBS2, PDSS2, TPGS2, LHFPL2, RANBP17, PHIP, SOAT1, ADAM22, NEUROD4, MINDY2, ZNF800, CFHR3, SGK1, SHE, KLHL28, AZIN1, RFTN2, UMODL1, ADARB2, SOX18, LINC02693, UBE2J2, ECT2L,
TMEM178B, ASPH, HEATR6, MGARP, LAX1, CHSY1, NAAA, ANP32E, TMEM135, FAM13C, GTF2F2, KCNK2, METAP2, LAMP2, FYRD1, COL19A1, SIX4, ALKAL1, PDCD6, RHOQ, ARFGEF2, ARNT2, EXO1, GPX6, USP25,
PCDHB6, ATP10D, NFE2L3, PID1, MYCL, OCA2, RNF182, CCDC121, SLC35F6, IL9, TLR4, ADH5, SH3BGRL, TERF1, SPRTN, NIPBL, MOB3B, IBTK, ZNF626, DDX3Y, HLA-DPB1, SLC25A5, ATP1B1, FBXO43, POLR1B,
DNAJC12, CD44, TMEM67, CDC14A, NUDT15, PCNP, ACTR8, SLC22A4
